Relations of Homo sapiens CELA2B in curated interaction databases, through Pathway Commons

CELA2B interacts with ADAMTS7 (BioGRID) [PMID 33961781]; ANKRD40 (BioGRID) [PMID 33961781]; ATXN2 (IntAct/BioGRID) [PMID 26186194, 28514442, 33961781]; AURKA (IntAct/BioGRID) [PMID 26186194, 28514442, 33961781]; BCAS3 (BioGRID) [PMID 33961781]; BCAS4 (BioGRID) [PMID 33961781]; CALCOCO2 (IntAct/BioGRID) [PMID 32296183]; CCT2 (BioGRID) [PMID 33961781]; CCT3 (BioGRID) [PMID 33961781]; CCT6A (BioGRID) [PMID 33961781]; CCT7 (BioGRID) [PMID 33961781]; CD109 (BioGRID) [PMID 26186194]; CELA2A (BioGRID) [PMID 33961781]; CHRD (BioGRID) [PMID 33961781]; COL4A2 (BioGRID) [PMID 26186194]; DGCR2 (BioGRID) [PMID 33961781]; FGFR3 (BioGRID) [PMID 33961781]; GRN (IntAct/BioGRID) [PMID 26186194, 28514442, 33961781]; HSPA5 (BioGRID) [PMID 33961781]; KRT40 (IntAct/BioGRID) [PMID 25416956]; KRTAP3-1 (IntAct/BioGRID) [PMID 32296183]; MAN2B2 (BioGRID) [PMID 33961781]; MRE11 (IntAct/BioGRID) [PMID 26186194, 28514442, 33961781]; MRM2 (IntAct/BioGRID) [PMID 26186194, 28514442, 33961781]; NBN (IntAct/BioGRID) [PMID 26186194, 28514442, 33961781].
CELA2B interacts with PHAF1 (IntAct/BioGRID) [PMID 26186194, 28514442]; RAD50 (IntAct/BioGRID) [PMID 26186194, 28514442, 33961781]; RPUSD2 (IntAct/BioGRID) [PMID 26186194, 28514442, 33961781]; SPSB3 (BioGRID) [PMID 33961781]; STXBP3 (BioGRID) [PMID 26186194]; TCP1 (BioGRID) [PMID 33961781]; TP53 (IntAct/BioGRID) [PMID 26186194, 28514442, 33961781]; UBE3A (IntAct/BioGRID) [PMID 26186194, 28514442, 33961781]; ZDHHC15 (IntAct/BioGRID) [PMID 32296183].